Organism: Homo sapiens
Source: miEAA, NPInter mature

microRNAs (19):
- hsa-miR-103a-2-5p
- hsa-miR-15b-5p
- hsa-miR-16-1-3p
- hsa-miR-195-3p
- hsa-miR-25-3p
- hsa-miR-296-3p
- hsa-miR-3184-3p
- hsa-miR-329-3p
- hsa-miR-330-3p
- hsa-miR-331-3p
- hsa-miR-362-5p
- hsa-miR-409-5p
- hsa-miR-423-5p
- hsa-miR-424-5p
- hsa-miR-490-3p
- hsa-miR-497-3p
- hsa-miR-503-3p
- hsa-miR-542-3p
- hsa-miR-744-3p

microRNA set: TMEM173
